# BARHL1 human tf ARCHS4 coexpression

Organism: Homo sapiens
Source: Enrichr library ARCHS4 TFs Coexp
Set type: genes whose expression correlates most with the named gene across public RNA-seq samples
Resource: http://amp.pharm.mssm.edu/archs4

Genes (299):
TIAM1, TEX22, MTURN, CBLN3, TEF, SH3GL2, PDZD4, CLSTN1, LLGL1, RASGRF1, CTNND2, SH3GL1, GRIK5, CAMKK2, IGSF21, RPS6P7, SNAP25, SPATA21, CACNA1H, GBX2, MTCL2, PDIA2, MCF2L, JUN, TMEM59L,
NACAD, BRSK1, FAT2, PTPRS, FIGNL2, HCN2, ZBTB46, GABBR1, MTSS2, RBFOX1, CAMK2N1, BRD4, FAM131B, MAPK8IP1, SLC35F4, DLG4, FAIM2, SHANK1, CTNNA2, OR2H2, MTND5P1, RUFY2, NLGN2, HABP4, SCAMP5,
PRR35, AGAP1, CTB-167G5.6, KIAA0513, DAB2IP, TMEM200B, GRAMD1B, BARHL2, TMEM151B, FOXD4L4, RPL7L1P3, FSCN1, CELSR3, CATSPER4, MGAT3, CBLN1, CFAP184, KCNC3, RP11-73E6.2, GRIN1, BSN, ZNRF1, PDGFRL, MROH7, SLC12A5,
ATP2B2, SORCS2, SRCIN1, TSPYL4, SNAP91, RP11-162A12.3, KRT8P42, TIPE3, RASSF8, PIP5K1C, ERICH2, RP11-112J1.1, COL4A6, PCBP4, CBX2, REEP2, SEZ6L2, KIF1A, WASF1, SLC22A17, PACSIN1, SCN2B, SSBP3, CROCCP3, GABRD,
CTD-3199J23.6, TTBK1, SYNGR1, LHFPL4, GABRA6, ACAP3, CRABP1, HEATR5A, MOV10L1, SPTBN4, THAP12P1, MAPK8IP2, RPRML, SPHAR, ADGRL1, SEPTIN3, PPFIA4, MAP6, PKD1, CNTN2, GPM6A, RET, SNN, RP5-1187M17.10, GRIN2C,
VANGL2, SV2A, NXPH3, NCDN, EIF1P6, SDK2, NDRG4, SRGAP3, ITGA2B, RIMS3, SLC17A7, UNC5A, DNM1, SYNGAP1, GNAO1, STXBP1, FAM90A1, PHYHIP, RUNDC3A, CLSTN3, SCGB2B2, GNG3, MAPK8IP3, RP1-203P18.1, CCDC92B,
UCHL1, JPH3, GABBR2, APC2, GRIN3B, LYPD6B, ZNF807P, WNT2B, FAM171A2, GNAZ, HIC2, JPH4, CASKIN1, CSPG5, ACACA, CBARP, TERF1P1, VAMP2, IQSEC3, OTX1, AMD1P4, NRXN2, PRRC2B, APLP1, DISP3,
DUSP8, LRRC4B, MDGA1, GJD3, CADM4, HPCAL4, SYT2, GRM4, PRR36, NDRG2, MAPT, SPDYE14, STX1B, RCOR2, GABRB3, TMEFF1, CELF3, PRPF38AP2, HMGN1P3, SLC6A7, ADAM11, PLPPR3, MDK, CACNA1G, DOC2B,
PRRT1, CNKSR2, WSCD2, CPLX1, ENO2, SYN1, RP11-162O14.2, SYNGR3, PRRT2, KCNJ9, KLC2, LMTK3, DIRAS2, RP11-162O14.1, RAB6B, SLC8A2, SBK1, GAS7, RP11-794P6.2, CLIP3, TPPP, CALM3, CNTNAP1, GRM2, STMN3,
DCTN1, TPBG, EPHA7, NFASC, PRDM12, CRTC1, YWHAG, PABPC1L2B, CADM3, NPTX1, WASF3, KLC1, AC002984.2, GNB1, SPATA24, CFAP52, NRN1, RHBDL3, NYAP1, GJC2, MARCKSL1, KCNE2, CDKN1C, RFX8, GPR162,
ARHGEF25, CPLX2, ATP1B2, AC016700.6, ZIC1, SPTBN2, KCNC1, COLEC12, PPP2R5B, INPP5F, ATP1A3, KNDC1, DNAJB1, GP1BB, COL4A5, ARHGEF39, HSP90AB3P, CDH4, ATP5MF-PTCD1, HINFP, RGMB, CAMK2B, CNTFR, CASP10, RBFOX3,
ASPNAT, SEPTIN4, SLC4A1APP1, KCNQ2, PHF24, GDI1, IGLON5, B4GALNT4, CBFA2T3, BRSK2, CEND1, MAPRE3, WSCD1, NR2F1, CDH22, SLC6A17, RAB3A, SNCB, TUBB4A, ARL6IP1P3, NHLH2, CACNG7, MARK4, NLRP2B
